# saponin biosynthetic process

Organism: Arabidopsis thaliana
Source: Gene Ontology annotations
Aspect: biological process
Evidence codes: IBA biological aspect of ancestor

The chemical reactions and pathways resulting in the formation of saponins, glycosides of plants in which the aglycan (sapogenin) group is a terpene or steroid and the sugar group is a glucose, a galactose, a pentose, a methylpentose or an oligosaccharide. Saponins are powerful surfactant agents and membrane active; they are, hence, toxic to animals on injection.

Genes annotated directly (3):
- AT5G36130 (Cytochrome P450 superfamily protein): involved in, IBA
- CYP716A1 (cytochrome P450, family 716, subfamily A, polypeptide 1): involved in, IBA
- CYP716A2 (cytochrome P450, family 716, subfamily A, polypeptide 2): involved in, IBA

Identifier: GO:0016135
Synonyms: saponin anabolism; saponin biosynthesis; saponin formation; saponin synthesis
Parent terms: is a saponin metabolic process; is a glycoside biosynthetic process
